Organism: Homo sapiens
Source: Enrichr library Rummagene kinases
Set type: gene sets mined from supplementary tables of open-access papers
Resource: https://rummagene.com/

Genes (39):
ABCC2, ASAH1, ASAP3, ASB17, ASH1L, BNC1, CDK8, CHMP4C, CLDN2, CNGA2, COG2, CRYGA, CYB561D1, CYGB, DUT, FAM114A2, FBXO28, GHRH, GPN1, H2AC7, HCRTR2, ILRUN, INTS13, KLK9, MRPL19,
MSMB, MTERF1, MTHFS, MYO6, NCBP2, NCBP2L, NKX2-2, NOLC1, NOX4, RB1, RBM7, SMYD4, VCPIP1, ZNF414

Set: PMC3470785-NIHMS377161-supplement-3.pdf-416-FGFR2 FGFR2
Study: PMC3470785
